CDP-diacylglycerol biosynthesis
Saccharomyces cerevisiae, YeastCyc, ConsensusPathDB

Genes (4):
SLC1, GPT2, SCT1, CDS1
